# S-(hydroxymethyl)glutathione dehydrogenase [NAD(P)+] activity

Organism: Aspergillus nidulans FGSC A4
Source: Gene Ontology annotations
Aspect: molecular function
Evidence codes: IBA biological aspect of ancestor; IEA electronic annotation

Catalysis of the reaction: S-(hydroxymethyl)glutathione + NAD(P)+ = S-formylglutathione + NAD(P)H + H+.

Genes annotated directly (1):
- ANIA_07632 (bifunctional alcohol dehydrogenase/S-(hydroxymethyl)glutathione dehydrogenase): enables, IBA; IEA

Identifier: GO:0051903
Parent terms: is a oxidoreductase activity, acting on the CH-OH group of donors, NAD or NADP as acceptor
Child terms with annotated genes: S-(hydroxymethyl)glutathione dehydrogenase (NADP+) activity (1); S-(hydroxymethyl)glutathione dehydrogenase (NAD+) activity (1)
